# CASK family (CASK)

Organism: Homo sapiens
Source: HGNC gene groups

CASK is a unique MAGUK protein that contains an N-terminal CaM-kinase domain besides the typical MAGUK domains. The CASK CaM-kinase domain was presumed to be a catalytically inactive pseudokinase because it lacks the canonical DFG motif required for Mg2+ binding that was thought to be indispensable for kinase activity. However, it has been shown that CASK functions as an active protein kinase even without Mg2+ binding. High-resolution crystal structures revealed that the CASK CaM-kinase domain adopts a constitutively active conformation that binds ATP and catalyzes phosphotransfer without Mg2+. The CASK CaM-kinase domain phosphorylates itself and at least one physiological interactor, the synaptic protein neurexin1 (NRXN1), to which CASK is recruited via its PDZ domain. References: PMID:18423203.

Members (1):
- CASK (calcium/calmodulin dependent serine protein kinase)

Identifier: HGNC group 3542
Parent terms: subgroup of CAMK kinase families
